N4BP1 (Homo sapiens): relations recorded in MSigDB transcription factor motif sets

N4BP1 has its expression controlled by HNF4A; JUN; NFE2; SOX9; STAT5A; STAT6; TCF3.